glucan catabolic process
Homo sapiens, Harmonizome dataset GO Biological Process Annotations 2015

The chemical reactions and pathways resulting in the breakdown of glucans, polysaccharides consisting only of glucose residues. (Gene Ontology, GO_0009251)

Link: http://amigo.geneontology.org/amigo/term/GO:0009251
Set type: biological process

Genes (18):
GAA, CPS1, PYGB, PHKG1, PGM2, PGM1, PHKA1, G6PC1, GYG1, ADRB1, PYGM, PHKB, PYGL, PHKA2, GYG2, MGAM, PHKG2, AGL
